# oxygen carrier activity

Organism: Bos taurus
Source: Gene Ontology annotations
Aspect: molecular function
Evidence codes: IBA biological aspect of ancestor; IEA electronic annotation; ISS sequence or structural similarity

Binding to oxygen and delivering it to an acceptor molecule or a specific location.

Genes annotated directly (1):
- MB (myoglobin): enables, ISS; IBA; IEA

Genes annotated directly: enables, IBA (11):
- E1BAP8
- HBA (hemoglobin, alpha 2)
- HBB (hemoglobin, beta)
- HBE1 (hemoglobin, epsilon 1)
- HBE2 (globin, beta, epsilon 2)
- HBE4 (hemoglobin, beta, epsilon 4)
- HBG (hemoglobin, gamma)
- HBM (hemoglobin subunit mu)
- HBZ (hemoglobin subunit zeta)
- LOC107131172 (hemoglobin fetal subunit beta-like)
- NGB (neuroglobin)

Identifier: GO:0005344
Parent terms: is a molecular carrier activity
